K63-linked deubiquitinase activity
Macaca mulatta, Gene Ontology annotations

Hydrolysis of a ubiquitin unit from a ubiquitinated protein linked via the Lys63 residue of ubiquitin.

Identifier: GO:0061578
Synonyms: K63-specific deubiquitinase activity; Lys63-specific deubiquitinase activity
Parent terms: is a deubiquitinase activity
Aspect: molecular function
Evidence codes: IBA biological aspect of ancestor; IEA electronic annotation

Genes annotated directly (5):
- OTUD4 (OTU deubiquitinase 4): enables, IBA; IEA
- STAMBPL1 (STAM binding protein like 1): enables, IEA; IBA
- CYLD (CYLD lysine 63 deubiquitinase): enables, IBA; IEA
- OTUD5 (OTU deubiquitinase 5): enables, IBA; IEA
- STAMBP (STAM binding protein): enables, IEA; IBA

Genes annotated directly: enables, IEA (8):
USP53 BRCC3 USP54 DESI2 USP27X PSMD14 USP9X USP8
